microRNA set: neuronal dense core vesicle lumen (GO:0099013)
Species: Homo sapiens
Database: miEAA, GO Annotations indirect mature

microRNAs (9):
- hsa-miR-1301-5p
- hsa-miR-138-2-3p
- hsa-miR-15b-5p
- hsa-miR-21-5p
- hsa-miR-4326
- hsa-miR-6502-5p
- hsa-miR-6780a-3p
- hsa-miR-6881-3p
- hsa-miR-7111-3p
